Organism: Homo sapiens
Source: HumanCyc, ConsensusPathDB

Genes (4):
- TRPC1 (transient receptor potential cation channel subfamily C member 1)
- TYRP1 (tyrosinase related protein 1)
- DCT (dopachrome tautomerase)
- TYR (tyrosinase)

Pathway: eumelanin biosynthesis
